Organism: Homo sapiens
Source: Probes & Drugs

Targets (7):
- TGFBR2 (transforming growth factor beta receptor 2): inhibitor; biochemical pActivity 6.05
- IRAK3 (interleukin 1 receptor associated kinase 3): inhibitor; biochemical pActivity 6.46
- MAPK8 (mitogen-activated protein kinase 8): inhibitor; biochemical pActivity 5.73
- PIK3CD (phosphatidylinositol-4,5-bisphosphate 3-kinase catalytic subunit delta): inhibitor; biochemical pActivity 6.92
- AAK1 (AP2 associated kinase 1): inhibitor; biochemical pActivity 6.14
- ADCK1 (aarF domain containing kinase 1): inhibitor; biochemical pActivity 6.12
- BMP2K (BMP2 inducible kinase): inhibitor; biochemical pActivity 5.9

Compound: GW682569X
